Organism: Homo sapiens
Source: DisGeNET, all sources
Class: Disease or Syndrome

Score below 0.1, mostly text-mined (7):
- SPP1 (secreted phosphoprotein 1)
- CAT (catalase)
- COL4A1 (collagen type IV alpha 1 chain)
- NOS2 (nitric oxide synthase 2)
- SOD2 (superoxide dismutase 2)
- TLR4 (toll like receptor 4)
- DKK1 (dickkopf Wnt signaling pathway inhibitor 1)

Disease: Tympanosclerosis
UMLS: C0395887
